Organism: Homo sapiens
Source: Harmonizome dataset HMDB Metabolites of Enzymes
Set type: metabolite
Association: protein-metabolite associations by manual literature curation
Measurement: association by literature curation

Genes (34):
APOA1, APOA4, APOA5, APOB, APOC3, APOE, CD36, CEL, CES1, CETP, CPT1A, CPT1B, CPT2, DGAT1, DGAT2, LIPA, LIPC, LIPE, LIPF, LIPG, LPL, MGLL, MOGAT1, MOGAT2, MOGAT3,
MTTP, P4HB, PLB1, PNLIP, PNLIPRP1, PNLIPRP2, PNPLA3, PNPLA4, SLC27A1

Gene list: TG(20:2n6/22:6(4Z,7Z,10Z,13Z,16Z,19Z)/20:2n6)
Link: http://www.hmdb.ca/metabolites/HMDB53628
